Brittle hair
Homo sapiens, DisGeNET, all sources

UMLS: C0263490
Class: Disease or Syndrome

Score 0.3 or more (1):
- CARS1 (cysteinyl-tRNA synthetase 1)

Score 0.1 to 0.3 (43):
ERCC2 ERCC3 ASL BCS1L BRAF CBS CDH3 CDSN EDA GJA1 GTF2E2 KRAS KRT81 KRT83 KRT85 KRT86 MAP2K1 MAP2K2 NECTIN1 RPS23 SKIC2 ST14 TARS1 RNF113A OFD1
RECQL4 SKIC3 PQBP1 LPAR6 ZMPSTE24 SEC23A GJB6 SPINK5 ATP6V0A2 SLC25A24 PORCN KRT71 KRT74 MPLKIP KRT25 DSG4 LIPH GTF2H5

Score below 0.1, mostly text-mined (1):
NR1H2
